GO term: sarcoplasmic reticulum lumen
Species: Sus scrofa
Database: Gene Ontology annotations
Description: The volume enclosed by the membranes of the sarcoplasmic reticulum.
Identifier: GO:0033018
Parent terms: is a endoplasmic reticulum lumen; part of sarcoplasmic reticulum
Aspect: cellular component
Evidence codes: EXP inferred from experiment; IBA biological aspect of ancestor; IEA electronic annotation; ISS sequence or structural similarity

Genes annotated directly (6):
- SRL (sarcalumenin): located in, IEA
- CALU (calumenin): located in, IEA
- CASQ1 (calsequestrin 1): is active in, IBA | located in, IEA
- CASQ2 (calsequestrin 2): is active in, IBA | located in, IEA; ISS
- HSP90B1 (heat shock protein 90 beta family member 1): located in, IEA; ISS
- CALR (calreticulin): located in, EXP PMID:2016321; IEA
